microRNA set: protein K48-linked ubiquitination (GO:0070936)
Species: Rattus norvegicus
Database: miEAA, GO Annotations indirect mature

microRNAs (4):
rno-miR-133a-3p, rno-miR-21-5p, rno-miR-199a-5p, rno-miR-142-5p
